iModulon: FruR iModulon
Species: Pseudomonas aeruginosa PAO1
Database: iModulonDB, dataset precise364
Regulator: LldR or FruR
Function: Fructose and mannose metabolism/Pentose phosphate pathway
Category: Carbon Source Utilization
Overlap with the known regulon: precision 42%, recall 62%
Method: independent component analysis of an RNA expression compendium
Expression variance explained: 0.20%

Member genes:
- PA2264: hypothetical protein [Secondary metabolites biosynthesis, transport, and catabolism]
- PA2265: gluconate dehydrogenase [Amino acid transport and metabolism]
- PA2289: hypothetical protein [Inorganic ion transport and metabolism]
- gcd (PA2290): glucose dehydrogenase [Carbohydrate transport and metabolism]
- PA2323: glyceraldehyde-3-phosphate dehydrogenase [Energy production and conversion]
- PA3189: sugar ABC transporter permease [Carbohydrate transport and metabolism]
- PA3559: nucleotide sugar dehydrogenase [Cell wall/membrane/envelope biogenesis]
- fruA (PA3560): PTS system fructose-specific transporter subunit IIBC [Carbohydrate transport and metabolism]
- fruK (PA3561): 1-phosphofructokinase [Coenzyme transport and metabolism]
- fruI (PA3562): PTS system fructose-specific transporter subunit FruI [Carbohydrate transport and metabolism]
- lldP (PA4770): L-lactate permease [Energy production and conversion]
- lldD (PA4771): L-lactate dehydrogenase [Energy production and conversion]
